microRNA set: acrosomal vesicle (GO:0001669)
Species: Rattus norvegicus
Database: miEAA, GO Annotations indirect mature

microRNAs (10):
rno-miR-124-3p, rno-miR-193b-3p, rno-miR-24-3p, rno-miR-298-5p, rno-miR-29a-3p, rno-miR-29b-3p, rno-miR-29c-3p, rno-miR-34a-3p, rno-miR-34a-5p, rno-miR-497-5p
